Organism: Homo sapiens
Source: Harmonizome dataset TargetScan Predicted Nonconserved microRNA Targets
Set type: microRNA
Association: target gene-microRNA associations predicted using nonconserved miRNA seed sequences
Measurement: association by computational motif search

Genes (142):
- MBP (myelin basic protein)
- POMT2 (protein O-mannosyltransferase 2)
- PGF (placental growth factor)
- CDK2AP2 (cyclin dependent kinase 2 associated protein 2)
- ZNF791 (zinc finger protein 791)
- FXYD1 (FXYD domain containing ion transport regulator 1)
- TRIP10 (thyroid hormone receptor interactor 10)
- SDSL (serine dehydratase like)
- DIPK1A (divergent protein kinase domain 1A)
- MAB21L4 (mab-21 like 4)
- XPNPEP2 (X-prolyl aminopeptidase 2)
- TIPE1 (TNF alpha induced protein 8 like 1)
- RIPOR3 (RIPOR family member 3)
- LY75 (lymphocyte antigen 75)
- SLC22A6 (solute carrier family 22 member 6)
- INO80E (INO80 complex subunit E)
- SCRT2 (scratch family transcriptional repressor 2)
- RASSF2 (Ras association domain family member 2)
- CCDC71L (coiled-coil domain containing 71 like)
- ABO (ABO, alpha 1-3-N-acetylgalactosaminyltransferase and alpha 1-3-galactosyltransferase)
- TAF1 (TATA-box binding protein associated factor 1)
- TMEM229B (transmembrane protein 229B)
- FOXF1 (forkhead box F1)
- SETBP1 (SET binding protein 1)
- TLN1 (talin 1)
- LIN54 (lin-54 DREAM MuvB core complex component)
- PDK2 (pyruvate dehydrogenase kinase 2)
- PLCD1 (phospholipase C delta 1)
- CBARP (CACN subunit beta associated regulatory protein)
- CAPZB (capping actin protein of muscle Z-line subunit beta)
- RBL1 (RB transcriptional corepressor like 1)
- COXFA4L2 (cytochrome c oxidase hypoxia associated subunit FA4L2)
- HS3ST2 (heparan sulfate-glucosamine 3-sulfotransferase 2)
- SEZ6L2 (seizure related 6 homolog like 2)
- AZU1 (azurocidin 1)
- DNAJB6 (DnaJ heat shock protein family (Hsp40) member B6)
- SRRM5 (serine/arginine repetitive matrix 5)
- RTL5 (retrotransposon Gag like 5)
- INKA2 (inka box actin regulator 2)
- TMEM255A (transmembrane protein 255A)
- NR1I2 (nuclear receptor subfamily 1 group I member 2)
- NOMO3 (NODAL modulator 3)
- TLK2 (tousled like kinase 2)
- PSD4 (pleckstrin and Sec7 domain containing 4)
- TSPAN9 (tetraspanin 9)
- TRABD (TraB domain containing)
- NOMO1 (NODAL modulator 1)
- NOMO2 (NODAL modulator 2)
- PGLS (6-phosphogluconolactonase)
- CCL16 (C-C motif chemokine ligand 16)
- SLC44A2 (solute carrier family 44 member 2 (CTL2 blood group))
- ASIC2 (acid sensing ion channel subunit 2)
- ZSWIM4 (zinc finger SWIM-type containing 4)
- TAP2 (transporter 2, ATP binding cassette subfamily B member)
- BTBD2 (BTB domain containing 2)
- CRYAA (crystallin alpha A)
- KLB (klotho beta)
- BAK1 (BCL2 antagonist/killer 1)
- LRIT3 (leucine rich repeat, Ig-like and transmembrane domains 3)
- FAM78A (family with sequence similarity 78 member A)
- FOXD2 (forkhead box D2)
- ZZEF1 (zinc finger ZZ-type and EF-hand domain containing 1)
- ZBTB47 (zinc finger and BTB domain containing 47)
- TMEM119 (transmembrane protein 119)
- SLC35D1 (solute carrier family 35 member D1)
- CLIP2 (CAP-Gly domain containing linker protein 2)
- GAB2 (GRB2 associated binding protein 2)
- DOK7 (docking protein 7)
- CASKIN1 (CASK interacting protein 1)
- SREBF1 (sterol regulatory element binding transcription factor 1)
- CRLS1 (cardiolipin synthase 1)
- BMP7 (bone morphogenetic protein 7)
- FAM86C1P (family with sequence similarity 86 member C1, pseudogene)
- SH2D4A (SH2 domain containing 4A)
- NF2 (NF2, moesin-ezrin-radixin like (MERLIN) tumor suppressor)
- CAMK2N2 (calcium/calmodulin dependent protein kinase II inhibitor 2)
- FBXO31 (F-box protein 31)
- MMAB (metabolism of cobalamin associated B)
- OTUB2 (OTU deubiquitinase, ubiquitin aldehyde binding 2)
- IGSF8 (immunoglobulin superfamily member 8)
- WWP2 (WW domain containing E3 ubiquitin protein ligase 2)
- AP2A1 (adaptor related protein complex 2 subunit alpha 1)
- ADRB1 (adrenoceptor beta 1)
- ADAM11 (ADAM metallopeptidase domain 11)
- SUGP1 (SURP and G-patch domain containing 1)
- SIX5 (SIX homeobox 5)
- IDO1 (indoleamine 2,3-dioxygenase 1)
- SYK (spleen associated tyrosine kinase)
- LETM2 (leucine zipper and EF-hand containing transmembrane protein 2)
- BTN2A2 (butyrophilin subfamily 2 member A2)
- LDLRAD2 (low density lipoprotein receptor class A domain containing 2)
- NDST1 (N-deacetylase and N-sulfotransferase 1)
- ARC (activity regulated cytoskeleton associated protein)
- NPEPL1 (aminopeptidase like 1)
- CERT1 (ceramide transporter 1)
- GJC1 (gap junction protein gamma 1)
- ABLIM2 (actin binding LIM protein family member 2)
- HOMER3 (homer scaffold protein 3)
- ING5 (inhibitor of growth family member 5)
- MAP6D1 (MAP6 domain containing 1)
- INAFM1 (InaF motif containing 1)
- CAPN9 (calpain 9)
- NFIB (nuclear factor I B)
- ZNF865 (zinc finger protein 865)
- GPRIN2 (G protein regulated inducer of neurite outgrowth 2)
- GOLGA6L1 (golgin A6 family like 1)
- TMED5 (transmembrane p24 trafficking protein 5)
- U2AF2 (U2 small nuclear RNA auxiliary factor 2)
- N4BP1 (NEDD4 binding protein 1)
- LEP (leptin)
- LPIN1 (lipin 1)
- FAM86B1 (family with sequence similarity 86 member B1 (gene/pseudogene))
- ARL8A (ARF like GTPase 8A)
- MED31 (mediator complex subunit 31)
- KCTD13 (potassium channel tetramerization domain containing 13)
- ALDH1B1 (aldehyde dehydrogenase 1 family member B1)
- SIRT7 (sirtuin 7)
- SLC39A3 (solute carrier family 39 member 3)
- BMP1 (bone morphogenetic protein 1)
- PHF8 (PHD finger protein 8)
- SLC22A11 (solute carrier family 22 member 11)
- LCT (lactase)
- CALML4 (calmodulin like 4)
- POLR2E (RNA polymerase II, I and III subunit E)
- B3GNT6 (UDP-GlcNAc:betaGal beta-1,3-N-acetylglucosaminyltransferase 6)
- IRX6 (iroquois homeobox 6)
- ABCG8 (ATP binding cassette subfamily G member 8)
- THSD4 (thrombospondin type 1 domain containing 4)
- REC8 (REC8 meiotic cohesin complex component)
- ECE1 (endothelin converting enzyme 1)
- MTRNR2L4 (MT-RNR2 like 4 (pseudogene))
- PRRG1 (proline rich and Gla domain 1)
- C5AR1 (complement C5a receptor 1)
- EXOSC2 (exosome component 2)
- IL23R (interleukin 23 receptor)
- FXYD6 (FXYD domain containing ion transport regulator 6)
- SUPT4H1 (SPT4 homolog, DSIF elongation factor subunit)
- KRABD2 (KRAB domain containing 2)
- AMOTL1 (angiomotin like 1)
- TRIQK (triple QxxK/R motif containing)
- GCM1 (GCM transcription factor 1)
- SLC29A4 (solute carrier family 29 member 4)

Gene list: hsa-miR-4743
Link: http://www.targetscan.org/cgi-bin/targetscan/vert_70/targetscan.cgi?mirg=hsa-miR-4743
